Organism: Gallus gallus
Source: miEAA, miRBase Seed family mature

microRNAs (1):
gga-miR-200a-3p

microRNA set: AACACUG
